central subpallium (classic basal ganglia)
Mus musculus (genes given as human orthologs), Harmonizome dataset Allen Brain Atlas Adult Mouse Brain Tissue Gene Expression Profiles

Set type: tissue
Association: gene-tissue associations by differential expression of gene across tissues
Measurement: gene expression by in situ hybridization

High expression (308):
RPS6KA5, RASGRP2, SMAD4, SYNDIG1L, TBC1D8, GPR155, ITGA5, PARD3, PPP2R2A, SLC41A1, ACVR1C, ZSWIM6, RASD2, KCNK2, P4HA1, ACVRL1, JCAD, SMPD3, B3GNT2, STK26, PPP1CA, GCNT2, ACY1, ARG2, TPST1,
ADORA2A, KCNA4, SUN2, BCR, TACR1, RIC8B, GNB5, INF2, RARB, ELMOD1, STRN, CYLD, GPR6, PRKAR2B, GSG1L, SRM, ABLIM2, GPRIN3, KAZN, SH3RF2, CD4, SPEG, CHMP1B, SERPINA9, CBR3,
SHB, SH2D5, DGKI, DRD2, PDE10A, BCL11B, RGS20, TESC, CDHR3, IVNS1ABP, ACTN1, PDPK1, GNAL, PPP1R9A, MBNL2, COCH, PDE7B, DACH1, ST8SIA3, SPOCK3, VRK1, KCNJ2, ADCY5, CPNE5, CDC42EP3,
LRRK2, C3orf70, GRIPAP1, MME, CHRM4, PMEPA1, AKAP1, GPR88, DRD1, ELAPOR1, TMEM88, KDM3A, SOX8, RGS9, CACNA2D3, CLIP4, SLC35E1, LZTS3, OSBPL8, TOMM70, CDK19, BAG5, KIAA0232, RPS6KA4, DLX6,
GNG7, CEBPD, RGS2, LINGO3, ARHGEF9, DGKB, RYR1, ATP5MF-PTCD1, AP1S1, FRMD8, PPP1R1B, FHIP2B, HPCA, PHACTR1, REM2, ASIC4, LPL, HTR1B, CIPC, FAM171A1, PCP4, PTPN5, TSEN34, PPP1R16B, AREL1,
MCHR1, IPPK, MYT1L, CACNG4, GPR83, PPP3CA, MN1, ZNF180, RASGEF1B, PPP1R2, ARL4D, OR11L1, NETO1, SLC2A13, PTTG1IP, CAP1, KCNIP2, NUP93, SCN4B, TRAIP, POU3F4, CRYBG3, SORBS1, SMARCD3, SPATA2L,
FCHO1, MLLT10, PLCL2, CNST, GPR146, SYTL5, LDLRAD4, ACTL6B, RGS7BP, TNFRSF8, CA11, AFF3, NAA40, PPP1R7, MEIS2, FAM110B, PLS1, CACNB1, OTOF, CHTF8, SLC25A27, RPS6KA3, GUCY1A1, CA12, CD47,
FLRT3, WNT2, ANK3, SLC35D3, MYO1B, GABRD, TDRP, MYH10, SCMH1, SUMO3, TRERF1, DZIP1L, TMOD1, TENT2, PDYN, SERTAD4, FBXL16, TRIM35, C10orf90, MARK2, SEMA5B, THSD7A, PENK, SCUBE3, SERPINE2,
FOXO1, ZNRF1, GTF3C1, SPRED1, CCDC12, GPR158, DDOST, LRRTM3, CALN1, GLCCI1, SLK, DOLPP1, RBFOX1, SOWAHA, SMG5, USP28, HIRIP3, AFG1L, NGEF, CACNA1H, DGAT2, RASGEF1A, SORCS2, CCNG2, NECAB2,
CHST15, MAN1A1, ROBO2, FGF14, CUZD1, OTULINL, CNOT7, DGKH, GRID1, TIAM2, OR8I2, WDR4, EML5, SYT14, H1-2, TAC1, MRTFB, RNF103, INSYN1, ID4, ZBED3, PIK3C2B, CCDC187, TCP11X2, SPRY2,
HEXB, PPP6R1, LTV1, ACTG2, ASH1L, TMEM263, SLC35F3, PLEKHA5, WDR17, NANOS1, TNFAIP6, RGS4, MTERF1, EGR4, PHYHIP, TREM2, SELENOW, CTNNA1, CSNK1G1, PIGW, ATP2B1, MBD3, SNX25, DOCK4, TET1,
PDZD8, ERLIN1, DLGAP3, CNR1, ECE1, DHX32, DPY19L3, LPCAT4, OGA, HMBS, SAMD12, HRAS, E2F3, ZDHHC14, METTL9, OTOP1, KCNQ5, GDNF, TCTN3, AP1AR, YPEL2, MEGF10, DSTYK, DLG4, KREMEN1,
TLE1, CYB5A, KPTN, NRG2, KLHL2, KCNS2, ASPHD2, TTYH1

Low expression (183):
SLC9B2 BCL2A1 MARCHF1 IL1R2 TUBD1 LYZL4 PLA2G12A PJVK ACRV1 SLCO1B3 GRM2 SLC4A8 B3GALT4 EPS8L3 ATM KLHL34 MYB GJB5 MUSTN1 DPP4 HEATR5A SLC2A4 KRT36 EPHB3 FAIM2
LYPLAL1 ANKRD1 AQP9 IFT122 RELB NSUN4 SH2D4A CASP9 KDM4C SYP NEK8 ILDR1 OLFM1 ARID5B PSTPIP1 SNX4 ARHGAP6 ABCC6 GALM TAS2R42 CLYBL LIPF GK5 TMEM145 STMN2
GBA1 KCNE3 RHBG SULT6B1 TAF1D E4F1 USP53 SYT13 VWDE PLG KLHDC2 MARVELD3 SPECC1 B3GNT5 KLRG1 SLC13A2 WDR77 TBC1D25 UTP3 PALS1 NR2E3 HMGCLL1 CHST6 IFT81 MAST1
ATP2C2 DTX1 HERC3 DNAJC5G NECTIN1 DNAJC6 ADCYAP1 CASP8AP2 KNDC1 RERE VPS50 ATP13A2 MCM9 LPAR5 PRMT7 SLC2A8 ALDH9A1 STRIP1 RNF213 ENDOG PEA15 TYMP ZBTB41 SARM1 IBA57
BACH2 ZBTB40 POU2AF3 MAP3K20 GLUD1 TRPV1 SLC7A13 HERPUD1 GPR180 ZFYVE26 ALOX12B GNAT2 ADCY8 FAM170B HECTD2 CCDC136 CAMP SGCG CLEC4A HCRTR2 GRXCR2 GALNT7 GLI3 MAST2 PCDHAC1
TTC38 ZDHHC16 CD34 PGAP4 PUS7L SAMD3 SPRR1A CSDC2 TSEN15 PRSS45P AGPAT3 WDR25 PSME3 SMC1B OR6K2 C1orf52 MSTO1 DKK4 PKD2L1 DMXL1 SIGLEC9 SPOPL TSHB UTF1 TFRC
PAK1 SLC23A3 CTTN CNRIP1 NPDC1 LASP1 LY75 CENPU ICMT PILRB SKAP1 SUSD4 LSAMP BTBD16 C5orf63 MMAA OR52B2 DMBX1 SAMD11 TFPI2 NRF1 SPARCL1 VSIG10 SZT2 ABCB7
LRRC61 ODF2 ATP6V1A PSMB4 SSBP1 LY6G5C ZNF24 EXOSC1
